Organism: Homo sapiens
Source: Harmonizome dataset TISSUES Text-mining Tissue Protein Expression Evidence Scores
Set type: tissue
Association: protein-tissue associations from automated text-mining of biomedical literature
Measurement: association by text-mining

Genes (3):
- MYBL2 (MYB proto-oncogene like 2)
- BAX (BCL2 associated X, apoptosis regulator)
- TGFB1 (transforming growth factor beta 1)

Gene list: m-1 myeloid leukemia cell
Mouse myeloid leukemia cell line. Origin: bone marrow from SL mouse with spontaneous myeloid leukemia was injected into isogenic mice and the cell line was established from the ensuing hyperplastic lymph nodes 14 days later by recloning on soft agar; homotransplantable and forms colonies on soft agar (granulocytic/macrophage differentation inducible by IL-3, LPS or dexamethasone). (BRENDA Tissue and Enzyme Source Ontology, BTO_0002037)
